Organism: Danio rerio
Source: FishEnrichr library GO Biological Process GeneRIF Predicted zscore
Set type: genes predicted for the term from their co-expression with genes already linked to it

Genes (119):
- pes1 (pescadillo ribosomal biogenesis factor 1)
- hes6 (hes family bHLH transcription factor 6)
- unga (uracil DNA glycosylase a)
- smo (smoothened, frizzled class receptor)
- ryk (receptor like tyrosine kinase)
- hes3 (hes family bHLH transcription factor 3)
- id1 (inhibitor of DNA binding 1, HLH protein)
- sox19a (SRY-box transcription factor 19a)
- polr1d (RNA polymerase I and III subunit D)
- aurka (aurora kinase A)
- dtl (denticleless E3 ubiquitin protein ligase adapter)
- ddx39ab (DExD-box helicase 39Ab)
- dkc1 (dyskerin pseudouridine synthase 1)
- pcna (proliferating cell nuclear antigen)
- cyp26a1 (cytochrome P450 family 26 subfamily A member 1)
- ttk (ttk protein kinase)
- dhfr (dihydrofolate reductase)
- gar1 (GAR1 ribonucleoprotein)
- mapk14a (mitogen-activated protein kinase 14a)
- metap2b (methionyl aminopeptidase 2b)
- carm1 (coactivator associated arginine methyltransferase 1)
- her1 (hairy-related 1)
- ror2 (receptor tyrosine kinase-like orphan receptor 2)
- vrtn (vertebrae development associated)
- sp5l (Sp5 transcription factor-like)
- snw1 (SNW domain containing 1)
- tor1 (torsin family 1)
- nucleolin (nucleolin multifunctional protein)
- nipblb (NIPBL cohesin loading factor b)
- sfrp1a (secreted frizzled-related protein 1a)
- cenpw (centromere protein W)
- leo1 (LEO1 component of Paf1/RNA polymerase II complex)
- foxh1 (forkhead box H1)
- lbr (lamin B receptor)
- etv4 (ETS variant transcription factor 4)
- apela (apelin receptor early endogenous ligand)
- her7 (hairy and enhancer of split related-7)
- polr1c (RNA polymerase I and III subunit C)
- prps1a (phosphoribosyl pyrophosphate synthetase 1A)
- snu13b (SNU13 homolog, small nuclear ribonucleoprotein b (U4/U6.U5))
- mych (myelocytomatosis oncogene homolog)
- arf1 (ARF GTPase 1)
- smad5 (SMAD family member 5)
- hdac1 (histone deacetylase 1)
- gsc (goosecoid)
- eif4ebp3l (eukaryotic translation initiation factor 4E binding protein 3, like)
- tdgf1 (teratocarcinoma-derived growth factor 1)
- foxi1 (forkhead box i1)
- cnot8 (CCR4-NOT transcription complex, subunit 8)
- nolc1 (nucleolar and coiled-body phosphoprotein 1)
- gpc4 (glypican 4)
- ruvbl1 (RuvB-like AAA ATPase 1)
- alcamb (activated leukocyte cell adhesion molecule b)
- ctcf (CCCTC-binding factor (zinc finger protein))
- slc43a1a (solute carrier family 43 member 1a)
- plrg1 (pleiotropic regulator 1)
- nop10 (NOP10 ribonucleoprotein homolog (yeast))
- gdf3 (growth differentiation factor 3)
- esco2 (establishment of sister chromatid cohesion N-acetyltransferase 2)
- ccne1 (cyclin E1)
- pou5f3 (POU domain, class 5, transcription factor 3)
- cdk1 (cyclin dependent kinase 1)
- nxt2 (nuclear transport factor 2-like export factor 2)
- dpy30 (dpy-30 histone methyltransferase complex regulatory subunit)
- dhx16 (DEAH-box helicase 16)
- stm (starmaker)
- cxcr4a (C-X-C motif chemokine receptor 4a)
- tp53 (tumor protein p53)
- smarca4a (SWI/SNF related BAF chromatin remodeling complex subunit ATPase 4a)
- avd (avidin)
- dvl2 (dishevelled segment polarity protein 2)
- aurkb (aurora kinase B)
- asb11 (ankyrin repeat and SOCS box containing 11)
- cdx4 (caudal type homeobox 4)
- ezh2 (enhancer of zeste 2 polycomb repressive complex 2 subunit)
- sec13 (SEC13 homolog, nuclear pore and COPII coat complex component)
- arf5 (ADP-ribosylation factor 5)
- prmt6 (protein arginine methyltransferase 6)
- hells (helicase, lymphoid specific)
- ajuba (ajuba LIM protein)
- fbl (fibrillarin rRNA 2'-O-methyltransferase)
- cdk2 (cyclin dependent kinase 2)
- nup62l (nucleoporin 62 like)
- panx1a (pannexin 1a)
- naa10 (N-alpha-acetyltransferase 10, NatA catalytic subuni)
- irx7 (iroquois homeobox 7)
- selenoh (selenoprotein H)
- sox3 (SRY-box transcription factor 3)
- rap1aa (RAP1A, member of RAS oncogene family a)
- cdc25b (cell division cycle 25B)
- rarab (retinoic acid receptor, alpha b)
- tbx16 (T-box transcription factor 16)
- cdkn1ca (cyclin dependent kinase inhibitor 1Ca)
- actl6a (actin like 6A)
- ddx27 (DEAD-box helicase 27)
- rac1a (Rac family small GTPase 1a)
- nog1 (noggin 1)
- ybx1 (Y box binding protein 1)
- ruvbl2 (RuvB-like AAA ATPase 2)
- pip5k1aa (phosphatidylinositol-4-phosphate 5-kinase, type I, alpha, a)
- snai1a (snail family zinc finger 1a)
- vox (ventral homeobox)
- prim1 (DNA primase subunit 1)
- hspb1 (heat shock protein family B (small) member 1)
- ncaph (non-SMC condensin I complex, subunit H)
- slc16a1b (solute carrier family 16 member 1b)
- kri1 (KRI1 homolog)
- smyd5 (SMYD family member 5)
- utp25 (UTP25 small subunit processor component)
- wdr36 (WD repeat domain 36)
- cdt1 (chromatin licensing and DNA replication factor 1)
- sae1 (SUMO1 activating enzyme subunit 1)
- elavl1a (ELAV like RNA binding protein 1a)
- gspt1l (G1 to S phase transition 1, like)
- hcfc1a (host cell factor C1a)
- bmp2b (bone morphogenetic protein 2b)
- ccnd1 (cyclin D1)
- nusap1 (nucleolar and spindle associated protein 1)
- ssrp1a (structure specific recognition protein 1a)

Set: rRNA processing (GO:0006364)
